Disease: bacterial vaginosis
Species: Homo sapiens
Database: Rat Genome Database disease ontology annotations
Description: A vaginitis that is characterized by a grayish vaginal discharge usually of foul odor and the presence of Gardnerella vaginalis.
Identifier: DOID:3385
Synonyms: Bacterial Vaginitides; Bacterial Vaginitis; Bacterial Vaginoses; Nonspecific Vaginitis
Parent terms: is a bacterial infectious disease; is a vaginitis
Evidence codes: IAGP association of genotype and phenotype

Genes annotated directly (1):
- MBL2 (mannose binding lectin 2): IAGP PMID:17470593
